Disease: spinocerebellar ataxia 14
Species: Drosophila melanogaster
Database: Alliance of Genome Resources disease annotations
Description: An autosomal dominant cerebellar ataxia that is characterized by progressive ataxia, dysarthria and dysphagia, has material basis in mutation in the PRKCG gene.
Identifier: DOID:0050964
Synonyms: PRKCG-related condition; PRKCG-RELATED DISORDERS; SCA14; spinocerebellar ataxia type 14
Parent terms: is a autosomal dominant cerebellar ataxia
Evidence codes: IEA electronic annotation

Associated genes (2):
- inaC (inactivation no afterpotential C): implicated via orthology, IEA based on PRKCG (Hsa), Prkcg (Mmu)
- Pkc53E (Protein C kinase 53E): implicated via orthology, IEA based on PRKCG (Hsa), Prkcg (Mmu)
